Gene list: locus coeruleus
Species: Danio rerio
Database: FishEnrichr library Phenotype GeneRIF Predicted zscore
Set type: genes predicted for the term from their co-expression with genes already linked to it

Genes (73):
alcama, arxa, ascl1a, ascl1b, atp1b3a, avp, axin2, bhlhe22, calcr, cdh2, cdkn1ca, crhb, cxcl12b, cyp26c1, dbx1b, dla, dlx5a, dmrta2, elocb, emx3, en2a, eno2, epha4a, ewsr1a, fabp7a,
fezf2, fgfr2, foxe3, fus, gap43, gbx2, gsk3ba, her12, her2, her8a, hmx1, irx4a, isl2a, lmx1ba, mab21l2, mdka, mtbl, nanos1, neurog1, nkx6-2, notch3, nr2e1, nr2f1a, nr2f2, nxph1,
otpa, otpb, otx2b, oxt, pax2a, pax6a, pax6b, pdcd4b, pitx2, pou3f2b, prdm12b, ptmab, rpl22, rpl36, rps19, scinla, six3b, sp9, srgap2, tbx2a, tmsb4x, tox, zbtb16a
